Disease: atrial heart septal defect
Species: Saccharomyces cerevisiae S288C
Database: Alliance of Genome Resources disease annotations
Description: A heart septal defect located in in the septum that separates the two atria of the heart.
Identifier: DOID:1882
Synonyms: atrial septal defect; atrial septal defects; atrioseptal defect; auricular septal defect; congenital atrial septal defect; interatrial septal defect
Parent terms: is a heart septal defect
Child terms with annotated genes: atrioventricular septal defect (2); rapadilino syndrome (1); Ritscher-Schinzel syndrome (1); atrial heart septal defect 2 (2); atrial heart septal defect 3 (1); atrial heart septal defect 5 (1); atrial heart septal defect 9 (2); Oculootofacial Dysplasia (1)
Evidence codes: IEA electronic annotation

Associated genes (4):
- CDC25 (Ras family guanine nucleotide exchange factor CDC25): implicated via orthology, IEA based on SOS1 (Hsa)
- GAT1 (Gat1p): implicated via orthology, IEA based on GATA4 (Hsa)
- GZF3 (Gzf3p): implicated via orthology, IEA based on GATA4 (Hsa)
- MYO1 (myosin 1): implicated via orthology, IEA based on MYH6 (Hsa)

Further genes annotated to more specific terms (4):
ACT1, DIB1, DAL1, HRQ1
